# KDM2B 26808549 Chip-Seq SIL-ALL Human

Organism: Homo sapiens
Source: Enrichr library ChEA 2022
Set type: target genes near binding peaks of a transcription factor in ChIP experiments
Resource: https://maayanlab.cloud/chea3/

Genes (1652):
NKD2, AK2, NEGR1, FAM53B, JAM3, ATN1, NR2F6, GPN2, RFFL, STK40, SYT12, TMCC2, MTA1, GNPNAT1, GALNT2, DNMT3B, ZNF521, C2CD4D, EIF6, EDEM3, DALRD3, DAAM1, RPS3, S100A6, IDI1,
RAP1GAP, NKX3-2, PRX, SAMD11, RAB6A, BNIP3L, SLC2A11, NCKAP1, RAB11FIP1, SHMT2, KIF1B, PTPN6, DGAT1, CARHSP1, GPI, CBX7, SIDT2, KLF16, CDR2L, ARHGEF2, ARID4B, MTX1, DPP3, PATZ1, ATAD3A,
SLC2A1, SPHK1, HDGF, SIGIRR, SERBP1, CCDC9, CD44, ELK4, SACK1A, ADAM15, NFE2, SNAPC4, ABTB2, KDM6B, HIVEP1, NANOS2, BBC3, RNF4, MEX3B, PNRC2, LIN54, CHST11, BCL3, JTB, KLHDC7B,
ATXN7L3, GDF6, EGR2, GRPEL1, KLF10, COL18A1, RAB43, MASP2, TFAP4, CARD9, ANTXRL, PLXNB2, MCM2, HOXD1, ZMYND8, MICA, NMUR1, MFNG, SYTL3, BAZ1A, SLC35E1, STIP1, COL6A1, ILK, DYRK1A,
ARRDC2, CRK, ZBTB16, REEP5, ARID5B, TIMM8B, MMP23B, SOX17, CELSR2, FNDC7, SERTAD3, RYR3, LRP8, PAFAH1B2, UBR4, CD47, ETS1, PDP2, CDKN2C, VDAC2, POLRMT, ODF4, CPT2, PUSL1, ZBTB46,
LDB1, CDH26, ITPRIPL1, GNAI2, PANX2, HOXC4, P2RX1, MARK2, JAG2, ANGPTL6, UBE2T, ACSF3, PLEKHO1, YY1AP1, FTL, HAGHL, ITPRIP, PANK4, HEXIM1, COG1, EGFL7, LRRC24, TNIK, LIMK1, VGF,
LCOR, CD276, HHEX, CDC27, SLC25A24, FGFR1OP2, MIIP, RIPK1, MEAF6, VPS26A, TTC7B, WDR86, PTPN18, RHOT1, REM2, ZBTB40, UBE2Q1, ZBTB7A, SLC16A6, CRTC2, CHD1, MCAM, TNNI2, SLC25A10, PTGES,
CROCC, EXOC6, WDR5, RDX, GNA11, PRKCQ, EPC1, AHSG, WNT10A, RGS12, SLC43A3, NFIC, STAU2, CDK11B, PHF2, POLR1D, GNAI3, PPRC1, REPIN1, SNAI3, TMOD2, NTSR1, FBXO33, COMTD1, WDR26,
ARHGEF12, CRYAA, DBNDD1, ATAD2B, FGR, VPS18, FAM76A, SLC1A5, VSIG8, PARP6, PAFAH1B1, SP7, KIFC3, INPP5B, N4BP1, AXL, TESC, BEST3, PLEKHA5, FBRS, PURA, ZC3H7A, GPBP1L1, PHLDB3, ZNF236,
PRDM2, FSTL3, SLC38A8, PITPNA, ADORA2A, GRK6, XYLT1, SLC6A9, NAP1L1, PDS5B, NFATC1, MNT, CHAC1, BMI1, THAP11, LINGO3, GFRA4, RNPEPL1, MPRIP, SMAP2, HES1, RGS10, ARF1, RER1, HSD17B12,
KTI12, ATXN2, PPM1N, B4GALNT4, RBCK1, GOLGA7B, ASCL2, CAMKK1, SLC38A2, MAP3K10, DYRK3, CATSPER1, NUF2, SBNO1, KATNA1, PHLDB2, THNSL1, IER5L, CD82, IFITM1, TNS4, ZMYM6, KLF13, YTHDF2, ZCCHC17,
IVNS1ABP, AXIN1, PLLP, RGS9, EPOR, EFNA3, SLC8A3, USF2, SULT1A1, FBXL22, CHPT1, FGFR1, GRHL3, ABCB10, LBX1, KCTD5, TNK2, AP3M2, RILP, TGFB1I1, SLC25A33, TNFRSF12A, ALOXE3, BRD2, HMGA1,
IPO13, BCORL1, EEF1A1, BAZ2A, MYO18B, RASSF1, FUT7, WFIKKN1, HMGB1, CD28, IRF2, TBKBP1, NFIA, FAM184B, CD3E, CTDSP2, ACY3, ZNF687, IL6R, DEGS2, CDCA7, IRF4, SSU72, SIN3A, C2CD2L,
KDM4A, B4GALNT1, PTGIR, PRP4K, DLL4, RPL28, RHOG, ANP32E, NUFIP2, XKR8, CRYGN, FGGY, BCL2L1, RAC3, RGS19, RAI1, DUSP1, STX1A, MEMO1, KLC1, CD59, NPHP4, TARDBP, PRKD3, ADARB1,
GPR68, PARP10, MAP3K6, PTCH1, INTS6, CA5A, ATP6V1B1, MED13L, FGFBP3, BCL2L11, AKR7A2, CTNNBIP1, PHF23, LUZP1, USP7, KANK2, PPOX, CDT1, STK16, HAS3, KDM2A, ZMYND11, NKX3-1, KDELR3, TOB1,
IRF2BP2, CXXC5, CCND2, SYNGR1, SUV39H2, PTDSS2, PDZD8, RUNX1, SP8, BCOR, FBXO42, KDSR, RSBN1, CDC42EP1, AHDC1, MSMP, DLG1, TPM4, RFTN1, ZNF839, VANGL1, LTB, CLSTN1, ZNF703, HCN3,
LSM10, PFKFB3, DRC10, MAN1C1, DIABLO, BCL7A, BAHCC1, ARMC8, DNAJC1, PIAS3, MAN2C1, KIF13B, RNPEP, TMEM59, FIGNL2, SATB2, CYP11A1, MDM2, TMEM123, PUM1, PXN, ZNF646, PTPRCAP, NUDT14, FTH1,
SLC20A1, LAPTM5, MEIG1, FADD, DPY19L1, SNX9, SLC44A5, HCFC2, ID3, MYB, FLYWCH2, ITPK1, MASTL, ELMO2, FURIN, LDHD, SLC35D1, NADK, TBCC, STK11, FDX1, EGR4, MMP15, TMEM109, INTS1,
GFI1B, IL17RA, AMOTL2, DCLRE1C, SFN, CTTN, EIF5, SLC29A3, BCL11A, EMID1, STK35, GATA2, LHX4, DPF2, BEND3, EFEMP2, PLEKHH3, MEFV, SDF4, VAMP4, PFN3, STAT1, HP1BP3, KIF3B, MGAT4B,
ZNF184, PPCS, LRRC37B, XPNPEP1, RNF19B, MEX3C, ERF, SLC41A1, MYADM, GANAB, PBLD, ITGA4, TRABD, CBX8, ATE1, GPSM2, MAST2, TNRC18, TP73, FAM167B, B3GALNT2, NUDT22, ENO2, GRAMD4, PTBP2,
MOG, AURKAIP1, LRRC27, CREB1, TNK1, MPG, GRK5, SLC17A9, ATAD3B, YRDC, TMEM72, FLI1, SCG2, ZNF696, FBXO7, CDK6, MIA3, NBPF1, WDTC1, DEFB136, SLC22A11, GDF15, CMTM3, RBM38, KCNAB2,
NIN, SPAG6, ZBTB41, AEBP2, RHPN1, RGS9BP, SMARCD3, DCLK3, HNRNPR, FASLG, METRNL, CCNL1, GNB1, MMP9, NPAS4, MAPKAPK2, RELA, AVPI1, PNMA1, ITGA1, POU2F1, REV3L, SNX32, TYSND1, NAB2,
IGFBP6, ZNF593, PRSS27, ENO1, OTUD3, CLDN9, SHANK1, CASP3, GRB2, AHCTF1, ADO, BCL9L, BAD, TRAPPC9, CAND2, FBXL14, ARL8B, CPEB2, CD101, MRPL20, CENPN, NANOS3, SSTR2, VAT1, CAMK1,
LIX1L, SOX18, PDF, BTF3L4, CBFA2T3, PDE8A, ZNF205, PICALM, PDE4A, SFPQ, UCHL5, NR2C1, PIGV, ADCY7, MAN1A2, SLC43A1, CLK3, RASSF5, GALK1, CGN, MIER1, PLEKHG5, RUNX3, PTPMT1, SMC4,
MARCKSL1, KRT2, MRTO4, CHD1L, EHBP1L1, LIN9, GNAS, TRIM33, PLEKHJ1, PPP1R15B, TRAF4, TUBB3, RCOR2, PTPRF, DDX20, HES7, TNFRSF10D, MRPS34, KCNQ2, ANKRD9, TDRD3, ZCCHC3, ATP2A1, SMAD7, TSPAN4,
ZC3HAV1L, NAGLU, ADAM33, ITPR3, LRRC8C, MEF2C, CD248, TFEB, PKNOX1, ARL8A, TSPAN14, LRG1, ZBED4, WDR18, ZDHHC18, LETM1, CDC42, GPHN, SSBP4, GFI1, SLC47A1, NRN1, SIVA1, PTK6, MAP3K8,
SH3BP5L, IER5, PPM1D, CELSR3, CDKL1, CBFB, PLXDC1, SLC2A4RG, RHOBTB2, KCNH2, UNC93B1, MYBL2, HNRNPUL2, FCHSD2, DNAJC9, COXFA4L2, ROCK1, DYNC1LI2, SLC29A1, KIAA1614, PSMF1, ZMYM2, EIF4EBP2, GIGYF1, URB2,
MSL2, E2F7, JARID2, KLK1, CDC42EP4, CLK2, RASIP1, ZNF683, CIC, RNF19A, IFITM5, MRPS15, UBE2J2, VWA5B2, PHF12, SCYL3, N4BP2L2, CEBPE, TMPO, OTUD7B, ARID5A, NPPB, PRH1, DENND2D, CNN2,
PRR7, FLT3LG, ATG9B, HCFC1R1, HERC4, FSCN1, FOXD2, RNASE4, HCST, TCHH, HES5, ALS2, CCDC24, SLC19A2, TET3, ULBP2, SGMS1, KCNC4, UAP1, JAK1, SLC23A2, ZNF787, GAL, CD34, TMTC2,
PLXND1, EFNA4, PWWP2B, C1QTNF6, TLCD1, EYA3, UBIAD1, AGRN, BHLHA9, SH2B3, FOSL2, RHOF, FBXO31, ZFP36, ZBP1, STAU1, ID1, SETD1B, SMARCA2, SIRAL2, DLX4, PCNT, PLEKHG2, SLC1A6, ABCD3,
TOP1MT, LTC4S, TCF3, ZNF263, TMEM63C, FUT4, SMPD1, RAP1B, ARHGAP31, OR10P1, ZFAND6, RERE, PLCG1, USP48, SLC39A1, TBC1D24, CLCF1, ACBD5, RELT, PLEKHN1, E2F3, TRIM31, BSN, ZFYVE28, CALM1,
PTPN11, ATG16L2, UNC5CL, SDCBP2, AKT3, TRAF3IP3, DOCK7, PCOLCE, ID2, NBPF3, SYNGR3, COL20A1, INPP5A, AHSP, UBTF, BSND, CD200R1L, CRELD2, HRAS, L3MBTL2, S100A10, NRL, RCBTB1, ZYG11B, LMNB2,
SLIT1, MEGF6, EIF1AD, PARVG, MEIS2, NRSN2, SIRT4, CD7, NOS3, NXPH3, ITM2C, ZNF276, SCAND1, ADM, DEFB113, OSBPL9, RBPJ, EIF4G3, IFI6, UBXN4, ATG4B, EFCAB7, ACAP3, IGF2BP3, CCDC88C,
PRPF40B, PHLDA1, TRAF5, SUN1, CDKL4, IER2, PRDM7, RAP2B, CYB561, BTBD19, CAMKK2, ZCCHC24, SLC18A3, CLIP1, CAPNS1, CACNB3, ADRM1, EIF4EBP1, BEST4, MAML3, SIGLEC6, SSBP3, SPRY1, DMWD, GPR153,
MIDN, ACTG1, WASF2, USP33, DUSP15, PFN1, TOR3A, LDLRAP1, CSNK1E, LBR, NOTUM, KCTD15, WDR90, ANKRD23, NEO1, SIRT1, ABHD14A, AHNAK, MFN2, SLC43A2, CHEK1, PPP3R1, GLI1, SLC12A4, CDK2AP1,
TMC6, CAPRIN1, CHST12, GP5, GPR3, STUB1, BNIP3, LRRC47, SHE, CPT1A, BRD4, DUS3L, PAQR6, NASP, CAPN1, ADD3, LRRC26, SLCO4A1, ZNF692, ORAI1, TUBGCP2, GSPT1, STAT5A, HDDC3, FRAT2,
AKT1, SH3GLB1, FKBP4, TTYH3, MLLT6, GPR146, ATP13A2, TP53, TAC4, SRM, SRRM1, ALDOA, EVL, USP1, UBXN10, RELB, INHBC, PTMA, CAPZB, RNF11, MCL1, IL12RB1, PMF1, CCNL2, PEX10,
ELK3, ACTR6, EXOSC10, SLC30A2, USP46, TREX1, PRDM1, NDUFS5, DISP2, SPEN, CLIC4, AKIRIN1, SYTL1, ABCG1, KIF17, FBRSL1, WDR24, MKNK1, NEU4, TNFSF9, DOLPP1, DFFB, ZFPM1, NKPD1, HIRA,
PITRM1, HDAC7, ATL3, FGF17, ZNF362, HPDL, BEND5, TREM1, BHLHA15, SLC2A13, USP24, CALY, FBXL15, CEP68, MCAT, HNRNPU, GOT2, SERINC2, MMEL1, HOXD3, ARHGAP25, HIC1, MAP1A, SNAI1, ZNF550,
S100A11, PRAM1, MAT2B, TGFB1, EPB41, DLK1, APLP1, ZNF623, USP47, FOS, RRM2, RFPL2, AKR1A1, TSR1, CREBZF, SLC12A7, SPAG4, TMEM50A, ELF1, SPON2, PIGM, IL5RA, SVIL, OAZ1, CD63,
SMG7, DAZAP1, CAPRIN2, IQGAP2, PHF13, SP100, CBX2, DAPK3, FLNA, SKI, TMC8, NOTCH2, KLHL17, MYH9, CLNK, SLC25A22, TWSG1, ARHGEF19, DHRS12, SENP8, BRD1, TRIM9, TRIM8, AVP, LPAR5,
BCL6, NPTXR, LRFN3, POLG, PTGES3, TACR2, ABR, TAF5, INF2, RGMB, RPS9, DPYSL2, PPP1R9B, RBBP4, CCNJ, HLA-C, PRMT6, CTSB, NR4A1, MAD2L2, DHRS3, IRX5, IL32, SDHAF1, DLAT,
WDR81, ROBO3, NFKB2, TARBP1, TBX21, TRIM62, ARHGAP12, ENGASE, DNAJC4, CPEB1, TNFRSF1B, LEF1, LYL1, ATF1, LPIN1, LLGL1, NOC2L, GABARAPL1, KCNIP2, DUSP6, VAMP3, EML2, CATSPER4, RPL36, UMODL1,
SFMBT2, ASPSCR1, CTF1, PLEC, NPPC, RNF187, NOL3, PRKACB, SPSB1, SLK, SAP25, ALCAM, CARNS1, CORO1A, PKN2, POGZ, ESRRA, CUTC, TMEM63A, CEP350, ZDHHC5, OR8G5, SHANK3, MAP2K3, VKORC1,
RAD54L2, IGF1R, BID, FH, VIM, PLXNA2, ZNF821, TCEA2, ANKRD11, IRX3, SLC25A30, CNIH4, HOOK2, SBF2, STX6, WNT7B, WFS1, BDH1, SEPHS1, EIF4A1, B4GALT2, LGR5, RNF222, DIDO1, MAS1L,
ARL5B, PIK3CD, RPS19BP1, ACTB, GLIS2, ZIC2, EPHA2, SEPHS2, TCIRG1, PPP2R5A, HPS1, BTAF1, AKTIP, ATXN2L, USP3, ZBTB48, MFF, XBP1, ANKLE1, LFNG, BTG1, TNFRSF10A, PARK7, LTBP4, KCNN1,
ATP6V0B, MSRA, CHD4, KLF6, PAFAH2, RTN4RL1, GATA3, GAL3ST2, SPN, EEF1A2, TTC28, TNFRSF18, SLC26A6, APC2, MAP1LC3B, MTF1, USF1, TAB1, B3GNT3, HSD17B1, ARID3B, METTL9, KLHL21, CYTL1, HHAT,
CDK17, TUBB2A, YDJC, ACSS2, CYP2R1, PHGDH, PFKP, SLURP1, GAPDH, KIAA0319L, TPM1, TMEM174, MAP3K1, FFAR2, ANP32B, PPARGC1B, TATDN3, MDM4, GALNT7, BCAT2, ZNF33A, CNNM4, KAZALD1, SPATA20, PGD,
HSPB1, GNB2, MAD2L1BP, RIMS3, MXI1, ZBTB7B, LRRC41, LTBP3, CCDC57, PSMB2, ZBTB10, TMEM39B, JUND, BRSK2, KLHL24, WDFY1, QSER1, ITPR2, ALOX12B, TDRKH, TNFAIP2, ZIC5, KLHL27, KLF12, GSDMD,
RARG, GDF11, UNC45B, HNRNPL, RGL3, TMEM222, RPRD2, ATXN1, MYO1C, SLC35C1, CCDC78, COL9A2, RNF135, SYCE1L, MIB2, ANO6, FOXB1, IFT140, TRIM55, HS6ST1, CNNM2, DEPDC1, FADS2, ZNF511, ZBTB44,
ARID3A, TMEM201, JUNB, CCM2, PLAT, KLK15, BIRC6, RRAGC, GRIN1, LZTS2, NTN3, RALGDS, HIPK2, CTDSP1, EFHD2, NEK7, OCEL1, USP12, ADAMTSL4, LRFN4, STMN1, CELF2, FOXK2, SOCS7, SMAD6,
SPNS2, ISG15, HOXB7, ARID1A, IFITM3, NDST2, FLYWCH1, MUS81, SH3BP2, HIVEP3, NFATC4, EVPL, DGKH, PHF3, ETV5, CYB5D1, MTR, ALKBH3, PHC1, BHLHE40, OSBPL5, SAC3D1, WDR47, EHD2, FGFR3,
SPATA13, ING1, ZNF580, FGD6, ADAD2, PGM1, CAP1, EXOSC2, SHF, PER1, FOXH1, NR4A2, WHAMM, GALP, KHK, FOSB, YBX1, SRL, CCNY, EIF4G2, KRT27, TNFRSF4, CXCR4, SLC1A4, SCYL1,
KCNF1, ITPKB, SLC37A1, ZMYM4, AVPR1B, DUT, SLC38A1, WNK1, ACOT11, SF3A3, PIK3C2B, HES3, SH2B2, KIF11, SRCIN1, EED, AHCYL1, DOK2, EGR1, GNB5, EML6, RAP1GAP2, PDIK1L, FERMT3, LASP1,
KHDRBS1, SLC35E4, ATP4A, TSHZ3, PDE3B, AP4B1, NUDT18, ATP1A1, MUTYH, GUK1, FBXW4, ARMC2, DUSP10, OXR1, NFYB, PACS2, PHC2, CALML6, ASXL1, AAAS, PRMT3, PKN1, ITGB2, EGFLAM, RASSF7,
FRAT1, NT5C2, PANX1, INPPL1, TBC1D10C, MAZ, GADD45B, DGKZ, POGK, RREB1, SPRY2, CHKA, GALNT6, NR4A3, PROCA1, ACADM, CLEC11A, PRKCE, PIK3R3, MOV10, SLC29A2, PLXNA1, MED18, PRR14, CORO1B,
GGA2, HSF1, PTPRA, NIPAL3, TNKS2, TCF7L2, CHMP7, VSTM2L, ASH1L, EXT2, ZNF704, ACOX3, E2F2, CNIH3, OR10V1, CRY1, JUN, TINAGL1, TP53I13, SBF1, ATP8B2, ANP32A, OSBPL3, VPS26B, DSTYK,
SRP14, ECHDC1, B3GALT6, RPS27, PMM1, HSF4, ZXDC, SLC2A8, PHYH, IFFO2, PITPNM1, GPX4, RPLP1, NEUROD2, ZP3, NCOA7, SACK1F, FAM20B, ARSA, GUCY2D, MTF2, IFFO1, PSRC1, SOCS3, LRP10,
FAM178B, CCDC69, DNAJC6, CPN2, USP6NL, EPPK1, SIKE1, DDI2, MYC, PPP1R16B, GLUD1, CAMK1D, KRT10, CUX1, RGS16, CD81, MYCBP, POU3F2, ITGA6, DBH, AMD1, IRF1, ATP2B4, ZC3H12A, SLC32A1,
HK2, SH3TC1, WDR74, HES4, IMPDH1, RLF, BICD1, GIT1, CDON, CLCC1, PDGFA, BAMBI, CYB5R3, RSF1, RBL2, HEMK1, E2F1, ZMPSTE24, ALDH4A1, MBLAC1, ADIPOQ, NRTN, LDHA, ST3GAL3, SF1,
GCLM, CIRBP, LY6H, CDK5R1, TUT1, ZBED5, PLCB2, SHB, MEF2D, OPN3, PPIF, TMBIM1, LGALS1, PANK1, YPEL4, TRAF1, SLC12A6, TJP1, PIP4K2A, MYO18A, MAN2A2, UBC, ZMIZ1, RUFY2, RNF166,
CRIP1, PTPRH, RCC2, HEATR1, ZFHX3, MPZL1, RAN, ERGIC1, FKBP5, LAMA5, PHLPP2, MAFA, IL2RA, DHCR24, LMBR1L, SOX4, RHOH, NFE2L2, SYNGAP1, FANCI, MKNK2, PTP4A2, AGTRAP, ADAMTS19, ANKRD16,
DEGS1, SET, SLC27A3, CAMTA1, ABHD12B, EEIG2, SYF2, SNRPF, PNKP, EGLN1, PTP4A1, CDC14A, HPCAL1, ESYT1, CHST2, SLC7A5, TMCO4, TM7SF2, WAC, ILDR2, TRIM36, CORO6, LCORL, DNAJC16, DVL1,
GZF1, GPR32, KDM2B, ARL4C, THOC6, RNASEH2C, ARID1B, PABPC4, ACTN1, C1QTNF1, GADD45A, ARHGAP21, MUC1, ZNF792, PPP1R3E, GMEB1, SCARF1, CBX4, ELOVL1, TRADD, CEMP1, FGF9, PGAP3, SRPK1, HNRNPF,
RASA3, PAWR, AMPD3, SLC39A13, TPRG1L, GAD2, MANEAL, FAF1, KIF2C, LRRC8D, PRSS22, GLUL, KCTD3, PI4KB, HK1, RPS6KA1, CREB3L3, H6PD, BCL11B, LRCH1, RASGRP2, ASB13, ZNF213, FLT3, VPS13D,
TOPORS, TRIB1, STMN3, OR2C1, RAP1A, NPHP1, ZFP36L2, KLF9, KREMEN2, KSR1, TUBA8, DPYD, GALE, HECTD3, PDGFB, GDI2, DNAL1, GSTA4, AP2S1, ENTPD1, TLE3, SH2D6, REEP3, PHF21A, PPT1,
SCHIP1, TADA2B

Study: PMID:26808549
